# Hengel-Maroofian-Schols syndrome

Organism: Homo sapiens
Source: GenCC gene-disease validity submissions

Genes (1):
- BCAS3 (BCAS3 microtubule associated cell migration factor): strong (autosomal recessive, Labcorp Genetics (formerly Invitae)) PMID:22052796 PMID:29618843; strong (autosomal recessive, G2P) PMID:34022130 PMID:34981858; strong (autosomal recessive, PanelApp Australia) PMID:34022130; supportive (autosomal recessive, Orphanet) PMID:34022130

Identifier: MONDO:0859208
